# ESCRT complex disassembly (GO:1904896)

Organism: Homo sapiens
Source: miEAA, GO Annotations indirect mature

microRNAs (47):
- hsa-miR-4768-3p
- hsa-miR-2278
- hsa-miR-615-3p
- hsa-miR-6783-5p
- hsa-miR-2909
- hsa-miR-4668-3p
- hsa-miR-6789-5p
- hsa-miR-497-5p
- hsa-miR-665
- hsa-miR-7157-5p
- hsa-miR-1224-3p
- hsa-miR-4310
- hsa-miR-195-5p
- hsa-miR-324-3p
- hsa-miR-532-3p
- hsa-miR-4519
- hsa-miR-3189-5p
- hsa-miR-103a-3p
- hsa-miR-5699-5p
- hsa-miR-181a-2-3p
- hsa-miR-15b-5p
- hsa-miR-4476
- hsa-miR-424-5p
- hsa-miR-3167
- hsa-miR-766-5p
- hsa-miR-1260a
- hsa-miR-6838-5p
- hsa-miR-1290
- hsa-miR-6733-3p
- hsa-miR-876-5p
- hsa-miR-6876-5p
- hsa-miR-6824-5p
- hsa-miR-4775
- hsa-miR-6509-3p
- hsa-miR-32-3p
- hsa-miR-16-5p
- hsa-miR-455-3p
- hsa-miR-4758-3p
- hsa-miR-4278
- hsa-miR-107
- hsa-miR-8065
- hsa-miR-6077
- hsa-miR-15a-5p
- hsa-miR-1260b
- hsa-miR-4714-3p
- hsa-miR-7-5p
- hsa-miR-6499-3p
